# TMA7

Organism: Homo sapiens
Source: Harmonizome dataset Pathway Commons Protein-Protein Interactions
Set type: interacting protein
Association: protein-protein associations from low-throughput or high-throughput protein-protein interaction data
Measurement: association by data aggregation

translation machinery associated 7 homolog (S. cerevisiae).  (NCBI Entrez Gene Database, 51372)

Genes (113):
- DEXI (Dexi homolog)
- KANSL2 (KAT8 regulatory NSL complex subunit 2)
- PTMA (prothymosin alpha)
- INTS3 (integrator complex subunit 3)
- C1orf35 (chromosome 1 open reading frame 35)
- KLF3 (KLF transcription factor 3)
- SERTAD1 (SERTA domain containing 1)
- CALU (calumenin)
- UBE2S (ubiquitin conjugating enzyme E2 S)
- HSPA1L (heat shock protein family A (Hsp70) member 1 like)
- TTLL7 (tubulin tyrosine ligase like 7)
- RABEPK (Rab9 effector protein with kelch motifs)
- PDAP1 (PDGFA associated protein 1)
- MSL3 (MSL complex subunit 3)
- RPL39L (ribosomal protein L39 like)
- ZNF239 (zinc finger protein 239)
- ATP5F1B (ATP synthase F1 subunit beta)
- SART3 (spliceosome associated factor 3, U4/U6 recycling protein)
- FBXO25 (F-box protein 25)
- HSPA5 (heat shock protein family A (Hsp70) member 5)
- TERF1 (telomeric repeat binding factor 1)
- DNAJC8 (DnaJ heat shock protein family (Hsp40) member C8)
- POLB (DNA polymerase beta)
- ANAPC15 (anaphase promoting complex subunit 15)
- CTTN (cortactin)
- IPPK (inositol-pentakisphosphate 2-kinase)
- UBD (ubiquitin like modifier D)
- FOS (Fos proto-oncogene, AP-1 transcription factor subunit)
- KDM4D (lysine demethylase 4D)
- HMGB2 (high mobility group box 2)
- DUX3 (double homeobox 3)
- ST13P4 (ST13, Hsp70 interacting protein pseudogene 4)
- SPACA9 (sperm acrosome associated 9)
- UBC (ubiquitin C)
- EEF1A1 (eukaryotic translation elongation factor 1 alpha 1)
- RPL23A (ribosomal protein L23a)
- ASXL1 (ASXL transcriptional regulator 1)
- CNOT8 (CCR4-NOT transcription complex subunit 8)
- PCLO (piccolo presynaptic cytomatrix protein)
- CCDC28A (coiled-coil domain containing 28A)
- ELOF1 (elongation factor 1)
- EHHADH (enoyl-CoA hydratase and 3-hydroxyacyl CoA dehydrogenase)
- TUBA1C (tubulin alpha 1c)
- PRR15 (proline rich 15)
- PIN4 (peptidylprolyl cis/trans isomerase, NIMA-interacting 4)
- NOP16 (NOP16 nucleolar protein)
- HNF4A (hepatocyte nuclear factor 4 alpha)
- RPL22 (ribosomal protein L22)
- NOL7 (nucleolar protein 7)
- CCNG1 (cyclin G1)
- CLIP4 (CAP-Gly domain containing linker protein family member 4)
- WDR5 (WD repeat domain 5)
- PPP2R3B (protein phosphatase 2 regulatory subunit B''beta)
- DRAP1 (DR1 associated protein 1)
- APP (amyloid beta precursor protein)
- SRSF5 (serine and arginine rich splicing factor 5)
- RPS28 (ribosomal protein S28)
- SRSF9 (serine and arginine rich splicing factor 9)
- RPL29 (ribosomal protein L29)
- SLAIN2 (SLAIN family member 2)
- STAT1 (signal transducer and activator of transcription 1)
- GCC1 (GRIP and coiled-coil domain containing 1)
- PPARG (peroxisome proliferator activated receptor gamma)
- VCY (variable charge Y-linked)
- AURKA (aurora kinase A)
- OTUD6B (OTU deubiquitinase 6B)
- NCBP3 (nuclear cap binding subunit 3)
- DDX55 (DEAD-box helicase 55)
- FOXK1 (forkhead box K1)
- CYREN (cell cycle regulator of NHEJ)
- HSPA4L (heat shock protein family A (Hsp70) member 4 like)
- TBC1D22B (TBC1 domain family member 22B)
- DYNC1I1 (dynein cytoplasmic 1 intermediate chain 1)
- EBAG9 (estrogen receptor binding site associated antigen 9)
- TMEM252 (transmembrane protein 252)
- SPANXN4 (SPANX family member N4)
- MAPKAPK5 (MAPK activated protein kinase 5)
- GARIN6 (golgi associated RAB2 interactor family member 6)
- HSPH1 (heat shock protein family H (Hsp110) member 1)
- VRK1 (VRK serine/threonine kinase 1)
- MAPKAPK3 (MAPK activated protein kinase 3)
- EPB41L4A (erythrocyte membrane protein band 4.1 like 4A)
- RAD51AP1 (RAD51 associated protein 1)
- RPL30 (ribosomal protein L30)
- EIF1AY (eukaryotic translation initiation factor 1A Y-linked)
- HMGN3 (high mobility group nucleosomal binding domain 3)
- HRAS (HRas proto-oncogene, GTPase)
- C8orf33 (chromosome 8 open reading frame 33)
- MAP2 (microtubule associated protein 2)
- MGME1 (mitochondrial genome maintenance exonuclease 1)
- PSMD4 (proteasome 26S subunit ubiquitin receptor, non-ATPase 4)
- CCNB3 (cyclin B3)
- NR4A1 (nuclear receptor subfamily 4 group A member 1)
- TRIM44 (TRIM family member 44)
- CSNK2A2 (casein kinase 2 alpha 2)
- HYOU1 (hypoxia up-regulated 1)
- IFRD2 (interferon related developmental regulator 2)
- NOPCHAP1 (NOP protein chaperone 1)
- AMMECR1L (AMMECR1 like)
- SPC24 (SPC24 component of NDC80 kinetochore complex)
- FOXK2 (forkhead box K2)
- SSBP1 (single stranded DNA binding protein 1)
- SRP19 (signal recognition particle 19)
- HYCC2 (hyccin PI4KA lipid kinase complex subunit 2)
- SUPT16H (SPT16 homolog, facilitates chromatin remodeling subunit)
- NPM1 (nucleophosmin 1)
- NOC2L (NOC2 like nucleolar associated transcriptional repressor)
- FGF12 (fibroblast growth factor 12)
- SPRR4 (small proline rich protein 4)
- DENND6B (DENN domain containing 6B)
- HSPA4 (heat shock protein family A (Hsp70) member 4)
- PCMT1 (protein-L-isoaspartate (D-aspartate) O-methyltransferase)
- GLIPR2 (GLI pathogenesis related 2)

Link: http://www.ncbi.nlm.nih.gov/gene/51372
